GO term: negative regulation of DNA metabolic process
Species: Saccharomyces cerevisiae S288C
Database: Gene Ontology annotations
Description: Any process that stops, prevents, or reduces the frequency, rate or extent of the chemical reactions and pathways involving DNA.
Identifier: GO:0051053
Synonyms: down regulation of DNA metabolic process; down-regulation of DNA metabolic process; downregulation of DNA metabolic process; negative regulation of DNA metabolism
Parent terms: is a negative regulation of macromolecule metabolic process; is a negative regulation of nucleobase-containing compound metabolic process; is a regulation of DNA metabolic process
Regulates: negatively regulates DNA metabolic process
Child terms with annotated genes: negative regulation of DNA replication (12); negative regulation of telomere maintenance (6); negative regulation of DNA repair (4); negative regulation of DNA recombination (13); negative regulation of mitochondrial DNA metabolic process (3); negative regulation of meiotic DNA double-strand break formation (4); negative regulation of DNA biosynthetic process (6)
Aspect: biological process
Evidence codes: IEA electronic annotation; IMP mutant phenotype

Genes annotated directly (2):
- MSH2 (mismatch repair ATPase MSH2): involved in, IEA
- SUB1 (chromatin-binding transcription coactivator SUB1): involved in, IMP PMID:28369605

Further genes annotated to more specific terms (39):
HHO1 YCG1 MSH6 TOF1 MPH1 MCM21 TEN1 CSM3 PXR1 ILV5 PNC1 CDC16 CHD1 CIM1 RAD9 HST1 PAP2 SET2 TBF1 MTE1 RPD3 RIF1 SRS2 SMC2 STN1
PIF1 SIR3 CDC28 FOB1 TIM17 ZIP1 HST2 CDC73 PAF1 MSH3 SPP382 HED1 SIR2 YCS4
